microRNA set: negative regulation of myeloid leukocyte differentiation (GO:0002762)
Species: Mus musculus
Database: miEAA, GO Annotations indirect mature

microRNAs (1):
- mmu-miR-324-3p
